Term: ICD10:I350
Species: Homo sapiens
Database: DISEASES (Jensen lab), knowledge channel; confidence from 1 to 5

Genes annotated directly (1):
- ELN (elastin): confidence 5, MedlinePlus
